ball
Danio rerio, ZFIN single-gene phenotypes, by affected structure or process

The anterior round region of the yolk cell present after the yolk extension forms during the segmentation period.

Identifier: ZFA:0000006
Synonyms: yolk ball
Parent terms: is a organism subdivision; part of yolk
Aspect: zebrafish anatomy

Genes whose perturbation gives this phenotype (45):
- abca12 (ATP binding cassette subfamily A member 12): (increased size) WT + MO1-abca12 ZDB-PUB-110811-13
- acvrl1 (activin A receptor like type 1): (edematous) acvrl1<y6/y6> (AB) ZDB-PUB-020820-13
- apc (APC regulator of WNT signaling pathway): (deformed) apc<hu745/hu745> ZDB-PUB-101004-15
- apoc2 (apolipoprotein C2): (increased diameter) apoc2<sd38/sd38> ZDB-PUB-150606-8
- atp6v1b2a (ATPase H+ transporting V1 subunit B2a): (edematous) AB + MO1-atp6v1ba ZDB-PUB-240128-1
- cct2 (chaperonin containing TCP1, subunit 2 (beta)): (increased size) cct2<zf3018/zf3018> ZDB-PUB-180223-27
- cdx4 (caudal type homeobox 4): (constricted) cdx4<tl240a/tl240a> ZDB-PUB-970210-12
- chm (CHM Rab escort protein): (present) chm<ru848/ru848> (AB) ZDB-PUB-231029-65
- enpp1 (ectonucleotide pyrophosphatase/phosphodiesterase 1): (integument calcified) enpp1<hu4581/hu4581>; zf336Tg ZDB-PUB-140608-4; (integument calcified) enpp1<hu4581/hu4581> ZDB-PUB-140608-4
- fbl (fibrillarin rRNA 2'-O-methyltransferase): (shape) fbl<hi2581Tg/hi2581Tg> ZDB-PUB-180227-2; (increased size) fbl<hi2581Tg/hi2581Tg> ZDB-PUB-180227-2
- flcn (folliculin): (increased size) AB + MO3-flcn ZDB-PUB-160709-3
- fsb: (decreased size) fsb<jj291/jj291> (AB) ZDB-PUB-070629-12
- hspb7 (heat shock protein family B (small) member 7): (increased amount) WIK + CRISPR1-hspb7 + CRISPR2-hspb7 + CRISPR3-hspb7 ZDB-PUB-220514-8
- kita (KIT proto-oncogene, receptor tyrosine kinase a): (melanocyte decreased amount) AB + MO2-kita ZDB-PUB-180522-1
- klf4 (KLF transcription factor 4): (vH ionocyte decreased amount) WT + MO1-klf4 + MO2-klf4 ZDB-PUB-190402-19; (NaK ionocyte decreased amount) WT + MO1-klf4 + MO2-klf4 ZDB-PUB-190402-19
- lepa (leptin a): (increased circumference) WT + MO3-lepa ZDB-PUB-120802-10; (increased circumference) WT + MO2-lepa ZDB-PUB-120802-10
- lepr (leptin receptor): (increased circumference) WT + MO1-lepr ZDB-PUB-120802-10
- lmo2 (LIM domain only 2 (rhombotin-like 1)): (increased amount) WIK + CRISPR2-lmo2 + CRISPR3-lmo2 + CRISPR4-lmo2 ZDB-PUB-220514-8; (increased amount) WIK + CRISPR3-lmo2 ZDB-PUB-220514-8
- lmx1bb (LIM homeobox transcription factor 1, beta b): (increased size) lmx1bb<jj410/jj410> (AB) ZDB-PUB-070629-12
- metap1 (methionyl aminopeptidase 1): (edematous) metap1<vu3/vu3> ZDB-PUB-220519-12
- mgaa (MAX dimerization protein MGA a): (size) WT + MO2-mgaa ZDB-PUB-100105-40; (size) WT + MO3-mgaa ZDB-PUB-100105-40; (size) WT + MO1-mgaa ZDB-PUB-100105-40
- mtm1 (myotubularin 1): (deformed) WT + MO1-mtm1 ZDB-PUB-090217-12
- nlrc3l (NLR family, CARD domain containing 3-like): (macrophage vacuolated) nlrc3l<st73/st73>; gl22Tg ZDB-PUB-140130-1; (macrophage mislocalised) nlrc3l<st73/st73>; gl22Tg ZDB-PUB-140130-1; (macrophage apoptotic) nlrc3l<st73/st73>; gl22Tg ZDB-PUB-140130-1; 1 more
- nr3c1 (nuclear receptor subfamily 3, group C, member 1 (glucocorticoid receptor)): (edematous) WT + MO2-nr3c1 ZDB-PUB-110317-12
- pno: (morphology) pno<jj386/jj386> (AB) ZDB-PUB-070629-12; (morphology) pno<jj354/jj354> (AB) ZDB-PUB-070629-12
- psen1 (presenilin 1): (increased size) WT + MO3-psen1 ZDB-PUB-071118-32
- rpl24 (ribosomal protein L24): (increased size) AB + MO1-rpl24 ZDB-PUB-061229-22
- rpl28 (ribosomal protein L28): (increased size) AB + MO1-rpl28 ZDB-PUB-061229-22
- rpl35 (ribosomal protein L35): (increased size) AB + MO1-rpl35 ZDB-PUB-061229-22; (opaque) AB + MO1-rpl35 ZDB-PUB-061229-22
- rpl35a (ribosomal protein L35a): (increased size) AB + MO1-rpl35a ZDB-PUB-061229-22
- rpl36a (ribosomal protein L36A): (increased size) AB + MO1-rpl36a ZDB-PUB-061229-22
- rpl6 (ribosomal protein L6): (increased size) AB + MO1-rpl6 ZDB-PUB-061229-22
- rplp2b (ribosomal protein, large P2b): (increased size) AB + MO1-rplp2b ZDB-PUB-061229-22; (opaque) AB + MO1-rplp2b ZDB-PUB-061229-22
- rps15a (ribosomal protein S15a): (increased size) AB + MO1-rps15a ZDB-PUB-061229-22
- rps19 (ribosomal protein S19): (increased size) AB + MO1-rps19 ZDB-PUB-061229-22
- rps29 (ribosomal protein S29): (increased size) AB + MO1-rps29 ZDB-PUB-061229-22; (deformed) AB + MO1-rps29 ZDB-PUB-061229-22
- rps3 (ribosomal protein S3): (deformed) AB + MO1-rps3 ZDB-PUB-061229-22; (opaque) AB + MO1-rps3 ZDB-PUB-061229-22
- rps3a (ribosomal protein S3A): (increased size) AB + MO1-rps3a ZDB-PUB-061229-22; (opaque) AB + MO1-rps3a ZDB-PUB-061229-22
- rps4x (ribosomal protein S4 X-linked): (increased size) AB + MO1-rps4x ZDB-PUB-061229-22
- rps8a (ribosomal protein S8a): (increased size) AB + MO1-rps8a ZDB-PUB-061229-22
- tbx2a (T-box transcription factor 2a): (increased size) WT + MO5-tbx2a ZDB-PUB-131119-6; (increased size) WT + MO3-tbx2a ZDB-PUB-131119-6; (increased size) WT + MO4-tbx2a ZDB-PUB-131119-6
- trpv4 (transient receptor potential cation channel, subfamily V, member 4): (acid secretion decreased occurrence) AB + MO3-trpv4 ZDB-PUB-200225-21
- trpv6 (transient receptor potential cation channel, subfamily V, member 6): (integument physical object quality) trpv6<t25927/t25927> ZDB-PUB-110628-15
- vegfc (vascular endothelial growth factor c): (edematous) vegfc<hu6124/hu6124>; y1Tg ZDB-PUB-140502-15
- zmiz1a (zinc finger, MIZ-type containing 1a): (nucleate erythrocyte decreased distribution) zmiz1a<una4/una4> ZDB-PUB-210829-11
